PPT
Homo sapiens, Probes & Drugs

Targets (28):
- ALOX12 (arachidonate 12-lipoxygenase, 12S type): biochemical pActivity 4.65
- ALOX15 (arachidonate 15-lipoxygenase): biochemical pActivity 5.0
- BLM (BLM RecQ like helicase): biochemical pActivity 4.7
- CHRM1 (cholinergic receptor muscarinic 1): biochemical pActivity 4.75
- CYP1A2 (cytochrome P450 family 1 subfamily A member 2): biochemical pActivity 4.7
- CYP2C19 (cytochrome P450 family 2 subfamily C member 19): biochemical pActivity 5.0
- CYP2C9 (cytochrome P450 family 2 subfamily C member 9): biochemical pActivity 5.5
- CYP2D6 (cytochrome P450 family 2 subfamily D member 6 (gene/pseudogene)): biochemical pActivity 4.9
- CYP3A4 (cytochrome P450 family 3 subfamily A member 4): biochemical pActivity 5.6
- DNAB: biochemical pActivity 5.45
- ESR1 (estrogen receptor 1): agonist; biochemical pActivity 9.64; cellular pActivity 9.0
- GMNN (geminin DNA replication inhibitor): biochemical pActivity 4.6
- HIF1A (hypoxia inducible factor 1 subunit alpha): biochemical pActivity 5.5
- HSD17B10 (hydroxysteroid 17-beta dehydrogenase 10): biochemical pActivity 5.0
- KDM4E (lysine demethylase 4E): biochemical pActivity 4.5
- LEF: biochemical pActivity 4.8
- LMNA (lamin A/C): biochemical pActivity 5.5
- MAPK1 (mitogen-activated protein kinase 1): biochemical pActivity 4.4
- MAPT (microtubule associated protein tau): biochemical pActivity 4.75
- NFKB1 (nuclear factor kappa B subunit 1): biochemical pActivity 4.55
- NFO: biochemical pActivity 4.3
- NPSR1 (neuropeptide S receptor 1): biochemical pActivity 4.9
- PMP22 (peripheral myelin protein 22): biochemical pActivity 4.37
- RAD51 (RAD51 recombinase): biochemical pActivity 5.31
- THPO (thrombopoietin): biochemical pActivity 5.1
- TP53 (tumor protein p53): biochemical pActivity 4.55
- TSHR (thyroid stimulating hormone receptor): biochemical pActivity 5.25
- USP2 (ubiquitin specific peptidase 2): biochemical pActivity 4.54
